Phenotype: decreased arsenate reductase activity
Species: Schizosaccharomyces pombe
Database: PomBase single-locus phenotype annotations
Description: A molecular function phenotype in which the observed rate of arsenate reductase activity is decreased.
Identifier: FYPO:0003476
Synonyms: reduced arsenate reductase activity
Parent terms: is a decreased catalytic activity; is a abnormal arsenate reductase activity

Genes whose perturbation gives this phenotype (2):
- sty1 (mitogen-activated protein kinase Sty1): sty1delta (deletion, Substance quantification) PMID:22912829
- cdc2 (cyclin-dependent protein kinase Cdk1/Cdc2): cdc2-3w (amino_acid_mutation, Not assayed or wild type, Substance quantification) PMID:22912829
